# regulation of skeletal muscle cell differentiation

Organism: Canis lupus familiaris
Source: Gene Ontology annotations
Aspect: biological process
Evidence codes: IBA biological aspect of ancestor; IEA electronic annotation

Any process that modulates the frequency, rate or extent of skeletal muscle cell differentiation.

Genes annotated directly (3):
- DDX17 (DEAD-box helicase 17): involved in, IEA
- NR1D2 (nuclear receptor subfamily 1 group D member 2): involved in, IEA
- KLHL41 (kelch like family member 41): involved in, IBA; IEA

Further genes annotated to more specific terms (7):
- CYP26B1 (cytochrome P450 family 26 subfamily B member 1)
- SIX4 (SIX homeobox 4)
- MYOCD (myocardin)
- MSTN (myostatin)
- EPHB1 (EPH receptor B1)
- GPC1 (glypican 1)
- KAT8 (lysine acetyltransferase 8)

Identifier: GO:2001014
Parent terms: is a regulation of cell differentiation
Regulates: regulates skeletal muscle cell differentiation
Child terms with annotated genes: regulation of skeletal muscle fiber differentiation (1); negative regulation of skeletal muscle cell differentiation (4); positive regulation of skeletal muscle cell differentiation (3)
